Organism: Homo sapiens
Source: Harmonizome dataset Pathway Commons Protein-Protein Interactions
Set type: interacting protein
Association: protein-protein associations from low-throughput or high-throughput protein-protein interaction data
Measurement: association by data aggregation

Genes (4):
- SLC4A4 (solute carrier family 4 member 4)
- UBC (ubiquitin C)
- YWHAB (tyrosine 3-monooxygenase/tryptophan 5-monooxygenase activation protein beta)
- CFTR (CF transmembrane conductance regulator)

Gene list: SLC4A7
solute carrier family 4, sodium bicarbonate cotransporter, member 7. This locus encodes a sodium bicarbonate cotransporter. The encoded transmembrane protein appears to transport sodium and bicarbonate ions in a 1:1 ratio, and is thus considered an electroneutral cotransporter. The encoded protein likely plays a critical role in regulation of intracellular pH involved in visual and auditory sensory transmission. Alternatively spliced transcript variants encoding distinct isoforms have been described. [provided by RefSeq, Apr 2012] (NCBI Entrez Gene Database, 9497)
Link: http://www.ncbi.nlm.nih.gov/gene/9497
